Set: regulation of cyclin-dependent protein kinase activity (GO:1904029)
Species: Caenorhabditis elegans
Database: WormEnrichr library GO Biological Process GeneRIF Predicted zscore
Set type: genes predicted for the term from their co-expression with genes already linked to it

Genes (200):
sep-1, lipt-1, spr-5, pold-2, T10E9.2, set-14, T05F1.2, nos-1, sws-1, ztf-8, cic-1, rsa-2, C45G9.2, rcor-1, C47G2.4, dscc-1, usp-48, npp-10, mut-7, vps-51, T13F2.6, C14C11.2, polq-1, rpb-3, isw-1,
tbck-1, cpg-4, dog-1, pcaf-1, dna-2, mip-2, nop-1, natc-1, hcp-4, pid-5, gid-1, wee-1.3, bath-19, hcp-1, capg-1, cids-2, ntl-2.2, scc-1, hda-6, W03C9.2, F49C12.9, plk-1, glp-1, duo-3, rmh-2,
T12C9.7, knl-2, ztf-18, fsn-1, taf-6.1, cpf-1, pold-1, Y18D10A.11, fbxa-217, C24F3.2, unc-59, lem-4, meg-2, K08F9.4, C50F2.2, nefr-1, T25B9.8, vps-33.2, madf-8, sas-4, npp-16, ttc-5, rtel-1, ints-11, sas-5,
cogc-2, trm-1, msh-6, rpap-2, hira-1, C27F2.7, him-1, apc-10, F12F6.1, K09E3.7, B0041.8, ari-1.4, snpc-1.1, F26G1.1, sur-2, sgo-1, C32D5.10, icp-1, H04D03.2, Y39B6A.43, Y47G6A.25, ekl-6, ztf-23, orc-4, R11H6.2,
F23H11.2, pole-1, heri-1, rmh-1, K04F10.3, inx-14, ints-7, arle-14, npp-6, ZC317.7, aap-1, F54D5.9, Y37H2A.18, apc-1, ints-2, mes-4, gon-4, wapl-1, npp-8, R119.1, C34C12.2, lex-1, klp-19, gex-3, zyg-9,
secs-1, ani-3, sumv-1, spd-2, zen-4, smgl-2, ani-2, chk-1, fcd-2, coh-4, mre-11, ztf-3, use-1, polk-1, ani-1, orc-1, snpc-4, drsh-1, F33H2.2, C50B6.3, scc-3, rrf-3, brf-1, div-1, bmk-1,
ect-2, mbtr-1, fan-1, smc-4, K12D12.5, duo-1, dsh-2, ced-4, mcm-7, wdr-5.3, F30F8.1, com-1, cdt-2, pms-2, citk-2, hrpk-2, nrde-1, srgp-1, rad-54.L, dnsn-1, F25H8.2, hcp-2, exo-1, Y94H6A.3, apr-1,
R06C7.2, ulp-2, set-21, T07F8.4, swd-2.2, skpt-1, such-1, ints-4, C28A5.1, F31F6.2, pig-1, puf-7, clk-2, spdl-1, bltp-2, ruvb-1, R05D3.8, smc-6, rde-10, lsy-12, D1044.6, tag-124, lag-1, cyk-4, F19B10.5
